GO term: positive regulation of ubiquitin-dependent protein catabolic process
Species: Mus musculus
Database: Gene Ontology annotations
Description: Any process that activates or increases the frequency, rate or extent of ubiquitin-dependent protein catabolic process.
Identifier: GO:2000060
Parent terms: is a positive regulation of protein catabolic process; is a regulation of ubiquitin-dependent protein catabolic process
Regulates: positively regulates ubiquitin-dependent protein catabolic process
Child terms with annotated genes: positive regulation of proteasomal ubiquitin-dependent protein catabolic process (82)
Aspect: biological process
Evidence codes: IBA biological aspect of ancestor; IDA direct assay; IEA electronic annotation; IMP mutant phenotype; ISO sequence orthology; ISS sequence or structural similarity

Genes annotated directly (19):
- Agbl4 (ATP/GTP binding protein-like 4): acts upstream of or within, IMP (has input PR:000050232; has output PR:000050233) PMID:29593216
- Agtpbp1 (ATP/GTP binding protein 1): acts upstream of or within, IMP (has input PR:000050232; has output PR:000050233) PMID:29593216
- Axin1 (axin 1): acts upstream of or within, IDA (has input Smad7) PMID:16601693 | involved in, ISO
- Bcap29 (B cell receptor associated protein 29): involved in, IBA
- Bcap31 (B cell receptor associated protein 31): involved in, IBA; ISO
- Ccdc22 (coiled-coil domain containing 22): involved in, IBA; IEA; ISO
- Clu (clusterin): involved in, ISS; IEA; ISO
- Disc1 (disrupted in schizophrenia 1): acts upstream of or within, IMP (positively regulates ubiquitin-dependent protein catabolic process) PMID:20880836
- Egf (epidermal growth factor): involved in, IDA PMID:20208556
- Fbxo22 (F-box protein 22): acts upstream of or within, IMP (positively regulates ubiquitin-dependent protein catabolic process) PMID:19319192
- Fbxw7 (F-box and WD-40 domain protein 7): involved in, IDA (has input Notch1; part of negative regulation of Notch signaling pathway) PMID:20208556; IMP PMID:27238018; IEA; ISO
- Laptm5 (lysosomal-associated protein transmembrane 5): involved in, IMP (occurs in double-positive, alpha-beta thymocyte; has input Cd247; occurs in helper T cell; has input Cd247; occurs in spleen) PMID:18619870; IDA (has input Cd247) PMID:24638062
- Mtor (mechanistic target of rapamycin kinase): acts upstream of, ISS; ISO | involved in, ISO
- Ptk2 (PTK2 protein tyrosine kinase 2): involved in, IMP PMID:18206965
- Ptk2b (PTK2 protein tyrosine kinase 2 beta): involved in, IMP PMID:19880522
- Rnf139 (ring finger protein 139): involved in, ISS; ISO
- Sumo3 (small ubiquitin-like modifier 3): acts upstream of or within, IDA PMID:18644859
- Trim67 (tripartite motif-containing 67): acts upstream of or within, IDA PMID:22337885
- Vcp (valosin containing protein): involved in, ISO; IEA

Genes annotated directly: involved in, IEA; ISO (6):
Herpud1, Plk1, Tgfb1i1, Cdk1, Sgta, Atxn3

Genes annotated directly: involved in, ISO (4):
L3mbtl3 Pten Smurf1 Traf7

Shown not to apply (1):
- Cdk5rap3 (CDK5 regulatory subunit associated protein 3): involved in, ISS

Further genes annotated to more specific terms (76):
Cop1, Plk2, Dvl1, Usp5, Dnajb2, Dab2, Det1, Gabarap, Plk3, Cbfa2t3, Cdc20b, Ccdc6, Rnf180, Hamp, Sirt1, Prkn, Gsk3a, Lrrk2, Pabir1, Mdm2, Nop53, Mapk9, Gsk3b, Rchy1, Psmd10,
Psen1, Prickle1, Bbs7, Gba1, Trib3, Atg7, Trf, Csnk1e, Fbxw8, Pias1, Il33, Socs4, Fzr1, Nub1, Set, Zfand2a, Cdc20, Stub1, Hspbp1, Klhl40, Axin2, Mapk8, Psen2, Sirt2, Gclc,
Csnk1a1, Paqr3, Rbx1, Sumo1, Socs5, Rad23a, Sh3rf2, Trib1, Csnk1d, Sumo2, Aurka, Trib2, Hspa1a, Dda1, Zer1, Hamp2, Nkd2, Zyg11b, Ddrgk1, Hspa1b, Rack1, Akt1, Pabir2, Ube2v2, Sirt6,
Chfr
